Activated NTRK2 Signals Thru FRS2 And FRS3 R-HSA-9028731
Homo sapiens, Enrichr library Reactome 2022

Set type: genes taking part in a curated pathway
Resource: https://reactome.org/download-data

Genes (9):
FRS2, FRS3, GRB2, HRAS, NRAS, NTF4, NTRK2, PTPN11, SOS1
